Organism: Homo sapiens
Source: Human Phenotype Ontology gene annotations

Genes with this phenotype in their diseases (77):
- IARS2 (isoleucyl-tRNA synthetase 2, mitochondrial): cataract-growth hormone deficiency-sensory neuropathy-sensorineural hearing loss-skeletal dysplasia syndrome (OMIM:616007, 1/3)
- SCN4A (sodium voltage-gated channel alpha subunit 4): paramyotonia congenita of Von Eulenburg (OMIM:168300, 1/1)
- ATP6V1A (ATPase H+ transporting V1 subunit A): Autosomal recessive cutis laxa type 2, classic type (ORPHA:357074, frequent)
- OBSL1 (obscurin like cytoskeletal adaptor 1): 3M syndrome (ORPHA:2616, occasional)
- NGLY1 (N-glycanase 1): Alacrimia-choreoathetosis-liver dysfunction syndrome (ORPHA:404454, occasional)
- SKOR2 (SKI family transcriptional corepressor 2): Valence-Farazi cerebellar ataxia syndrome (OMIM:621386, 1/1)
- PRDM5 (PR/SET domain 5): Brittle cornea syndrome (ORPHA:90354, occasional)
- YWHAE (tyrosine 3-monooxygenase/tryptophan 5-monooxygenase activation protein epsilon): 17p13.3 microduplication syndrome (ORPHA:217385, occasional)
- HDAC4 (histone deacetylase 4): neurodevelopmental disorder with central hypotonia and dysmorphic facies (OMIM:619797, 2/4)
- MAP3K7 (mitogen-activated protein kinase kinase kinase 7): frontometaphyseal dysplasia 2 (OMIM:617137)
- EYA1 (EYA transcriptional coactivator and phosphatase 1): branchiootorenal syndrome 1 (OMIM:113650)
- FLNA (filamin A): otopalatodigital syndrome type 2 (OMIM:304120)
- USP9X (ubiquitin specific peptidase 9 X-linked): X-linked female restricted facial dysmorphism-short stature-choanal atresia-intellectual disability (ORPHA:480880, occasional)
- HACD1 (3-hydroxyacyl-CoA dehydratase 1): Congenital fiber-type disproportion myopathy (ORPHA:2020, occasional)
- TSHZ3 (teashirt zinc finger homeobox 3): 19q13.11 microdeletion syndrome (ORPHA:217346, occasional)
- KDM6A (lysine demethylase 6A): Kabuki syndrome 1 (OMIM:147920, 6/23)
- DNAJC21 (DnaJ heat shock protein family (Hsp40) member C21): bone marrow failure syndrome 3 (OMIM:617052)
- MYL2 (myosin light chain 2): Congenital fiber-type disproportion myopathy (ORPHA:2020, occasional)
- ABCC9 (ATP binding cassette subfamily C member 9): intellectual disability and myopathy syndrome (OMIM:619719, 1/6)
- PORCN (porcupine O-acyltransferase): focal dermal hypoplasia (OMIM:305600)
- TBCD (tubulin folding cofactor D): Early-onset progressive diffuse brain atrophy-microcephaly-muscle weakness-optic atrophy syndrome (ORPHA:496641, very rare)
- TRIM33 (tripartite motif containing 33): Dislocation of the hip-dysmorphism syndrome (ORPHA:2412, frequent); Developmental Dysplasia of the Hip 4 (OMIM:621311, 4/4)
- COL3A1 (collagen type III alpha 1 chain): Vascular Ehlers-Danlos syndrome (ORPHA:286, occasional)
- PIEZO2 (piezo type mechanosensitive ion channel component 2): Gordon syndrome (OMIM:114300)
- LONP1 (lon peptidase 1, mitochondrial): CODAS syndrome (OMIM:600373, 3/7); CODAS syndrome (ORPHA:1458, frequent)
- MAP3K20 (mitogen-activated protein kinase kinase kinase 20): Congenital fiber-type disproportion myopathy (ORPHA:2020, occasional)
- NAA10 (N-alpha-acetyltransferase 10, NatA catalytic subunit): Ogden syndrome (OMIM:300855, 1/8)
- DST (dystonin): congenital myopathy 29 (OMIM:621510, 1/13)
- CLCN3 (Cl-/H+ antiporter 3): neurodevelopmental disorder with hypotonia and brain abnormalities (OMIM:619512, 1/9)
- ACTA1 (actin alpha 1, skeletal muscle): Congenital fiber-type disproportion myopathy (ORPHA:2020, occasional)
- PUF60 (poly(U) binding splicing factor 60): 8q24.3 microdeletion syndrome (ORPHA:508488, occasional)
- PTRH2 (peptidyl-tRNA hydrolase 2): Infantile multisystem neurologic-endocrine-pancreatic disease (ORPHA:456312, occasional)
- PLOD1 (procollagen-lysine,2-oxoglutarate 5-dioxygenase 1): Ehlers-Danlos syndrome, kyphoscoliotic type 1 (OMIM:225400, 5/15)
- AHDC1 (AT-hook DNA binding motif containing 1): AHDC1-related intellectual disability - obstructive sleep apnea - mild dysmorphism syndrome (OMIM:615829, 1/1)
- FIG4 (FIG4 phosphoinositide 5-phosphatase): Yunis-Varon syndrome (OMIM:216340, 1/2)
- CCDC8 (coiled-coil domain containing 8 subunit of 3M complex): 3M syndrome (ORPHA:2616, occasional)
- UBE3B (ubiquitin protein ligase E3B): oculocerebrofacial syndrome, Kaufman type (OMIM:244450)
- ATP6V1E1 (ATPase H+ transporting V1 subunit E1): Autosomal recessive cutis laxa type 2, classic type (ORPHA:357074, frequent)
- KDM6B (lysine demethylase 6B): neurodevelopmental disorder with coarse facies and mild distal skeletal abnormalities (OMIM:618505, 1/1)
- BICD2 (BICD cargo adaptor 2): spinal muscular atrophy, lower extremity-predominant, 2b, prenatal onset, autosomal dominant (OMIM:618291)
- CHRM3 (cholinergic receptor muscarinic 3): Prune belly syndrome (ORPHA:2970, occasional); prune belly syndrome (OMIM:100100)
- SIX1 (SIX homeobox 1): branchiootorenal syndrome 1 (OMIM:113650)
- MKKS (MKKS centrosomal shuttling protein): McKusick-Kaufman syndrome (OMIM:236700)
- RECQL4 (RecQ like helicase 4): Rothmund-Thomson syndrome type 2 (OMIM:268400)
- SNRPB (small nuclear ribonucleoprotein polypeptides B and B1): cerebrocostomandibular syndrome (OMIM:117650)
- ATP6V0A2 (ATPase H+ transporting V0 subunit a2): autosomal recessive cutis laxa type 2A (OMIM:219200); Autosomal recessive cutis laxa type 2, classic type (ORPHA:357074, frequent); Wrinkly skin syndrome (ORPHA:2834, very frequent); 1 more
- LRP1 (LDL receptor related protein 1): developmental dysplasia of the hip 3 (OMIM:620690)
- NSDHL (NAD(P) dependent 3-beta-hydroxysteroid dehydrogenase NSDHL): CHILD syndrome (OMIM:308050, occasional)
- ALDH3A2 (aldehyde dehydrogenase 3 family member A2): Sjögren-Larsson syndrome (ORPHA:816, very rare)
- WNT7A (Wnt family member 7A): Fuhrmann syndrome (OMIM:228930, frequent)
- TPM2 (tropomyosin 2): arthrogryposis, distal, type 1A (OMIM:108120); Congenital fiber-type disproportion myopathy (ORPHA:2020, occasional)
- GPC4 (glypican 4): Simpson-Golabi-Behmel syndrome (ORPHA:373, occasional)
- SELENON (selenoprotein N): Congenital fiber-type disproportion myopathy (ORPHA:2020, occasional)
- ZIC3 (Zic family zinc finger 3): heterotaxy, visceral, 1, X-linked (OMIM:306955, 1/11)
- ALDH18A1 (aldehyde dehydrogenase 18 family member A1): ALDH18A1-related de Barsy syndrome (OMIM:219150)
- GPC3 (glypican 3): Simpson-Golabi-Behmel syndrome (ORPHA:373, occasional)
- TBX15 (T-box transcription factor 15): Pelviscapular dysplasia (ORPHA:93333, obligate)
- PYCR1 (pyrroline-5-carboxylate reductase 1): autosomal recessive cutis laxa type 2B (OMIM:612940, 6/10)
- COL5A2 (collagen type V alpha 2 chain): Ehlers-Danlos syndrome, classic type, 2 (OMIM:130010, very rare)
- KAT6B (lysine acetyltransferase 6B): genitopatellar syndrome (OMIM:606170)
- GEMIN4 (gem nuclear organelle associated protein 4): neurodevelopmental disorder with microcephaly, cataracts, and renal abnormalities (OMIM:617913, 1/3)
- THRA (thyroid hormone receptor alpha): congenital nongoitrous hypothyroidism 6 (OMIM:614450)
- ITGA7 (integrin subunit alpha 7): Congenital fiber-type disproportion myopathy (ORPHA:2020, occasional)
- PPP2R5D (protein phosphatase 2 regulatory subunit B'delta): Houge-Janssens syndrome type 1 (ORPHA:457279, very rare); Houge-Janssens syndrome 1 (OMIM:616355, 1/4)
- HSPG2 (heparan sulfate proteoglycan 2): Schwartz-Jampel syndrome type 1 (OMIM:255800)
- RBMX (RNA binding motif protein X-linked): Severe X-linked intellectual disability, Gustavson type (ORPHA:3078, occasional)
- ECEL1 (endothelin converting enzyme like 1): distal arthrogryposis type 5D (OMIM:615065, 9/9)
- DHODH (dihydroorotate dehydrogenase (quinone)): postaxial acrofacial dysostosis (OMIM:263750)
- PAFAH1B1 (platelet activating factor acetylhydrolase 1b regulatory subunit 1): 17p13.3 microduplication syndrome (ORPHA:217385, occasional)
- KMT2D (lysine methyltransferase 2D): Kabuki syndrome 1 (OMIM:147920, 6/23)
- FHL1 (four and a half LIM domains 1): Uruguay faciocardiomusculoskeletal syndrome (OMIM:300280, 2/3)
- CUL7 (cullin 7): 3M syndrome (ORPHA:2616, occasional)
- ZNF469 (zinc finger protein 469): brittle cornea syndrome 1 (OMIM:229200); Brittle cornea syndrome (ORPHA:90354, occasional)
- TPM3 (tropomyosin 3): Congenital fiber-type disproportion myopathy (ORPHA:2020, occasional); congenital myopathy 4A, autosomal dominant (OMIM:255310)
- RYR1 (ryanodine receptor 1): Central core disease (ORPHA:597, frequent); central core myopathy (OMIM:117000)
- COL6A3 (collagen type VI alpha 3 chain): Ullrich congenital muscular dystrophy 1C (OMIM:620728, 1/5)
- KIF22 (kinesin family member 22): spondyloepimetaphyseal dysplasia with multiple dislocations (OMIM:603546)

Genes in whose patients this phenotype was looked for and not seen (1):
- COL6A1 (collagen type VI alpha 1 chain): Bethlem myopathy 1A (OMIM:158810, 0/1)

Further genes annotated to more specific terms (9):
FBLN1, SHROOM4, COL1A1, COL1A2, VPS33B, CLTCL1, VIPAS39, TELO2, COL12A1

Phenotype: Congenital hip dislocation
Identifier: HP:0001374
Synonyms: Congenital dislocation of the hip; Congenital dislocation of the hips; Congenital hip anomaly; Congenital hip dislocations; Dislocated hip since birth
Parent terms: is a Hip dysplasia; is a Hip dislocation
Child terms with annotated genes: Congenital bilateral hip dislocation (10)
